Gene list: Intolerant of heat
Species: Homo sapiens
Database: Enrichr library DisGeNET
Set type: genes associated with a disease
Resource: https://www.disgenet.org

Genes (11):
SHANK3 ORAI1 EDAR KRT14 MBTPS2 EDA ITPR2 EDARADD MAP2K1 MAP2K2 NFKBIA
